GO term: phosphatidylcholine metabolic process
Species: Danio rerio
Database: Gene Ontology annotations
Description: The chemical reactions and pathways involving phosphatidylcholines, any of a class of glycerophospholipids in which the phosphatidyl group is esterified to the hydroxyl group of choline. They are important constituents of cell membranes.
Identifier: GO:0046470
Synonyms: phosphatidylcholine metabolism
Parent terms: is a glycerophospholipid metabolic process
Child terms with annotated genes: phosphatidylcholine biosynthetic process (6); phosphatidylcholine acyl-chain remodeling (3); phosphatidylethanolamine acyl-chain remodeling (2)
Aspect: biological process
Evidence codes: IBA biological aspect of ancestor; IEA electronic annotation

Genes annotated directly (2):
- pnpla6 (patatin-like phospholipase domain containing 6): involved in, IEA
- pla2g1b (phospholipase A2, group IB (pancreas)): involved in, IBA

Further genes annotated to more specific terms (9):
cept1a, cept1b, chka, chpt1, mboat2a, mboat2b, mboat7, pcyt1bb, pmt
